Organism: Mus musculus
Source: Mouse Genome Informatics, Mammalian Phenotype annotations of single-gene genotypes

Genes whose perturbation gives this phenotype (1):
- Tyrobp (TYRO protein tyrosine kinase binding protein): Tyrobp<tm1Ttk>/Tyrobp<tm1Ttk> PMID:12569157

Phenotype: increased bone mineral density of caudal vertebrae
elevation in the quantitative measurement value of mineral content of bone in any of the bony segments of the coccyx or tail
Identifier: MP:0021195
Synonyms: increased BMD of caudal vertebrae; increased caudal vertebrae bone mineral density
Parent terms: is a abnormal caudal vertebrae morphology; is a increased bone mineral density of vertebrae
